Organism: Homo sapiens
Source: miEAA, miRPathDB KEGG mature

microRNAs (3):
- hsa-miR-346
- hsa-miR-3680-5p
- hsa-miR-6828-3p

microRNA set: Amino sugar and nucleotide sugar metabolism
